Organism: Drosophila melanogaster
Source: Gene Ontology annotations
Aspect: biological process
Evidence codes: IBA biological aspect of ancestor; IEA electronic annotation; NAS non-traceable author statement

Genes annotated directly (7):
- EloC (Elongin C): involved in, NAS PMID:24204884
- lilli (lilliputian): involved in, IBA
- EloA (Elongin A): involved in, NAS PMID:24204884
- Polr3B (RNA polymerase III subunit B): involved in, IBA
- EloB (Elongin B): involved in, NAS PMID:24204884
- Polr2B (RNA polymerase II subunit B): involved in, IBA
- Spt5 (Spt5): involved in, IEA

Complexes and other annotated entities (1):
- Elongin transcription elongation complex: involved in, NAS PMID:24204884

Further genes annotated to more specific terms (41):
- atms (antimeros)
- Atu (Another transcription unit)
- Cdk9 (Cyclin-dependent kinase 9)
- CG10887 (uncharacterized protein)
- CG12674 (uncharacterized protein)
- CG14450 (uncharacterized protein)
- CG40228 (uncharacterized protein)
- CG6220 (uncharacterized protein)
- CG6244 (uncharacterized protein)
- CG8117 (uncharacterized protein)
- CG8569 (uncharacterized protein)
- CG9899 (uncharacterized protein)
- Ctr9 (Ctr9)
- dre4 (dre4)
- e(y)2 (enhancer of yellow 2)
- e(y)2b (enhancer of yellow 2b)
- Eaf (ELL-associated factor)
- hyx (hyrax)
- Ndf (Nucleosome-destabilizing factor)
- PCID2 (PCI domain-containing protein 2)
- Polr1A (RNA polymerase I subunit A)
- Polr1B (RNA polymerase I subunit B)
- Polr1C (RNA polymerase I and III subunit C)
- Polr1D (RNA polymerase I and III subunit D)
- Polr1E (RNA polymerase I subunit E)
- Polr1F (RNA polymerase I subunit F)
- Polr1H (RNA polymerase I subunit H)
- Polr2E (RNA polymerase II, I and III subunit E)
- Polr2F (RNA polymerase II, I and III subunit F)
- Polr2H (RNA polymerase II, I and III subunit H)
- Polr2I (RNA polymerase II subunit I)
- Polr2K (RNA polymerase II, I and III subunit K)
- Polr2L (RNA polymerase II, I and III subunit L)
- Polr2M (RNA polymerase II subunit M)
- Rtf1 (Rtf1)
- spt4 (spt4)
- Spt6 (Spt6)
- Su(Tpl) (Suppressor of Triplolethal)
- TfIIFalpha (Transcription factor IIFalpha)
- TfIIFbeta (Transcription factor TFIIFbeta)
- TfIIS (RNA polymerase II elongation factor)

GO term: DNA-templated transcription elongation
The extension of an RNA molecule after transcription initiation and promoter clearance at a DNA-dependent RNA polymerase promoter by the addition of ribonucleotides catalyzed by an RNA polymerase.
Identifier: GO:0006354
Synonyms: DNA-dependent transcription, elongation; DNA-templated transcription, elongation; transcription elongation, DNA-dependent; transcriptional elongation, DNA-dependent
Parent terms: is a RNA biosynthetic process; part of DNA-templated transcription
Child terms with annotated genes: maintenance of transcriptional fidelity during transcription elongation (1); transcription elongation by RNA polymerase I (12); transcription elongation by RNA polymerase II (32); transcription elongation by mitochondrial RNA polymerase (1)
